Noonan syndrome ORPHA:648
Homo sapiens, Enrichr library Orphanet Augmented 2021

Set type: genes associated with a disease
Resource: http://www.orphadata.org/

Genes (114):
- A2ML1 (alpha-2-macroglobulin like 1)
- ACAP2 (ArfGAP with coiled-coil, ankyrin repeat and PH domains 2)
- ACTR2 (actin related protein 2)
- ADAM10 (ADAM metallopeptidase domain 10)
- ADAM17 (ADAM metallopeptidase domain 17)
- AFF4 (ALF transcription elongation factor 4)
- AGFG1 (ArfGAP with FG repeats 1)
- AP4E1 (adaptor related protein complex 4 subunit epsilon 1)
- APAF1 (apoptotic peptidase activating factor 1)
- ARFGEF1 (ARF guanine nucleotide exchange factor 1)
- ATP11B (ATPase phospholipid transporting 11B (putative))
- BACH1 (BTB domain and CNC homolog 1)
- BRWD3 (bromodomain and WD repeat domain containing 3)
- CBL (Cbl proto-oncogene)
- CDK17 (cyclin dependent kinase 17)
- CEP120 (centrosomal protein 120)
- CREB1 (cAMP responsive element binding protein 1)
- CSGALNACT2 (chondroitin sulfate N-acetylgalactosaminyltransferase 2)
- DDX3X (DEAD-box helicase 3 X-linked)
- DDX6 (DEAD-box helicase 6)
- DICER1 (dicer 1, ribonuclease III)
- DNAJC13 (DnaJ heat shock protein family (Hsp40) member C13)
- EPC2 (enhancer of polycomb 2)
- EPG5 (ectopic P-granules 5 autophagy tethering factor)
- ERBIN (erbb2 interacting protein)
- EXOC5 (exocyst complex component 5)
- FBXO11 (F-box protein 11)
- FBXO30 (F-box protein 30)
- FHIP2A (FHF complex subunit HOOK interacting protein 2A)
- GABPA (GA binding protein transcription factor subunit alpha)
- GNA13 (G protein subunit alpha 13)
- GTF2A1 (general transcription factor IIA subunit 1)
- HIF1A (hypoxia inducible factor 1 subunit alpha)
- HIPK3 (homeodomain interacting protein kinase 3)
- IQGAP1 (IQ motif containing GTPase activating protein 1)
- ITCH (itchy E3 ubiquitin protein ligase)
- JMJD1C (jumonji domain containing 1C)
- KPNA4 (karyopherin subunit alpha 4)
- KRAS (KRas proto-oncogene, GTPase)
- LATS1 (large tumor suppressor kinase 1)
- LTN1 (listerin E3 ubiquitin protein ligase 1)
- LYSMD3 (LysM domain containing 3)
- LZTR1 (leucine zipper like post translational regulator 1)
- MAP3K2 (mitogen-activated protein kinase kinase kinase 2)
- MARCHF7 (membrane associated ring-CH-type finger 7)
- MED13 (mediator complex subunit 13)
- MED13L (mediator complex subunit 13L)
- MED23 (mediator complex subunit 23)
- MEX3C (mex-3 RNA binding family member C)
- MRAS (muscle RAS oncogene homolog)
- MYSM1 (Myb like, SWIRM and MPN domains 1)
- NEK7 (NIMA related kinase 7)
- NRAS (NRAS proto-oncogene, GTPase)
- NUFIP2 (nuclear FMR1 interacting protein 2)
- OSBPL11 (oxysterol binding protein like 11)
- OSBPL8 (oxysterol binding protein like 8)
- OTUD4 (OTU deubiquitinase 4)
- OXSR1 (oxidative stress responsive kinase 1)
- PCNX1 (pecanex 1)
- PICALM (phosphatidylinositol binding clathrin assembly protein)
- PIK3CA (phosphatidylinositol-4,5-bisphosphate 3-kinase catalytic subunit alpha)
- PIKFYVE (phosphoinositide kinase, FYVE-type zinc finger containing)
- PKN2 (protein kinase N2)
- PRKD3 (protein kinase D3)
- PTAR1 (protein prenyltransferase alpha subunit repeat containing 1)
- PTPN11 (protein tyrosine phosphatase non-receptor type 11)
- RAB8B (RAB8B, member RAS oncogene family)
- RAF1 (Raf-1 proto-oncogene, serine/threonine kinase)
- RALGAPB (Ral GTPase activating protein non-catalytic subunit beta)
- RASA1 (RAS p21 protein activator 1)
- RASA2 (RAS p21 protein activator 2)
- RBM27 (RNA binding motif protein 27)
- RC3H2 (ring finger and CCCH-type domains 2)
- RIC1 (RIC1 partner of RAB6A GEF complex)
- RIT1 (Ras like without CAAX 1)
- RNF169 (ring finger protein 169)
- ROCK1 (Rho associated coiled-coil containing protein kinase 1)
- RRAS (RAS related)
- RRAS2 (RAS related 2)
- SCYL2 (SCY1 like pseudokinase 2)
- SEC24B (SEC24 homolog B, COPII component)
- SETX (senataxin)
- SF3B1 (splicing factor 3b subunit 1)
- SIRT1 (sirtuin 1)
- SMCHD1 (structural maintenance of chromosomes flexible hinge domain containing 1)
- SOCS4 (suppressor of cytokine signaling 4)
- SOS1 (SOS Ras/Rac guanine nucleotide exchange factor 1)
- SOS2 (SOS Ras/Rho guanine nucleotide exchange factor 2)
- SP1 (Sp1 transcription factor)
- SP3 (Sp3 transcription factor)
- SPOPL (speckle type BTB/POZ protein like)
- STAG1 (STAG1 cohesin complex component)
- STRN (striatin)
- TAB2 (TGF-beta activated kinase 1 (MAP3K7) binding protein 2)
- TAOK1 (TAO kinase 1)
- TBC1D23 (TBC1 domain family member 23)
- TGFBR1 (transforming growth factor beta receptor 1)
- TNKS2 (tankyrase 2)
- TRAPPC8 (trafficking protein particle complex subunit 8)
- TRIP12 (thyroid hormone receptor interactor 12)
- UBXN7 (UBX domain protein 7)
- USP24 (ubiquitin specific peptidase 24)
- USP25 (ubiquitin specific peptidase 25)
- USP34 (ubiquitin specific peptidase 34)
- WAPL (WAPL cohesin release factor)
- WASHC4 (WASH complex subunit 4)
- WDR26 (WD repeat domain 26)
- WDR44 (WD repeat domain 44)
- YTHDF3 (YTH N6-methyladenosine RNA binding protein F3)
- ZBTB1 (zinc finger and BTB domain containing 1)
- ZBTB34 (zinc finger and BTB domain containing 34)
- ZC3H11A (zinc finger CCCH-type containing 11A)
- ZDHHC20 (zDHHC palmitoyltransferase 20)
- ZNF654 (zinc finger protein 654)
